purinergic nucleotide receptor signaling pathway
Danio rerio, Gene Ontology annotations

The series of molecular signals initiated by an extracellular purine nucleotide binding to its receptor, and ending with the regulation of a downstream cellular process, e.g. transcription.

Identifier: GO:0035590
Synonyms: purinergic nucleotide receptor signalling pathway
Parent terms: is a cell surface receptor signaling pathway
Child terms with annotated genes: G protein-coupled purinergic receptor signaling pathway (5); G protein-coupled purinergic nucleotide receptor signaling pathway (9)
Aspect: biological process
Evidence codes: IEA electronic annotation

Genes annotated directly: involved in, IEA (5):
- p2rx3b (purinergic receptor P2X, ligand-gated ion channel, 3b)
- p2rx8 (purinergic receptor P2X, ligand-gated ion channel, 8)
- p2rx4a (purinergic receptor P2X, ligand-gated ion channel, 4a)
- p2rx5 (purinergic receptor P2X, ligand-gated ion channel, 5)
- p2rx3a (purinergic receptor P2X, ligand-gated ion channel, 3a)

Further genes annotated to more specific terms (14):
adora3a.1, p2ry11, p2ry8, si:dkey-83h2.2, adora1a, gpr34b, ptafr, adora3a.2, p2ry1, adora1b, adorb1a, p2ry6, gpr34a, p2ry13
